Organism: Arabidopsis thaliana
Source: Gene Ontology annotations
Aspect: biological process
Evidence codes: IMP mutant phenotype

Genes annotated directly (1):
- TOR (target of rapamycin): involved in, IMP PMID:23542588

GO term: positive regulation of glucose mediated signaling pathway
Any process that activates or increases the frequency, rate or extent of glucose mediated signaling pathway.
Identifier: GO:1902661
Synonyms: positive regulation of glucose mediated signalling; up regulation of glucose mediated signaling pathway; up regulation of glucose mediated signalling; up-regulation of glucose mediated signaling pathway; up-regulation of glucose mediated signalling; upregulation of glucose mediated signaling pathway
Parent terms: is a positive regulation of signal transduction; is a regulation of glucose mediated signaling pathway
Regulates: positively regulates glucose mediated signaling pathway
